Organism: Homo sapiens
Source: TransmiR v3, literature

Regulated microRNAs, direction not stated (1):
- hsa-mir-494: PMID 23012423

Transcription factor: ERK1/2
